Cercopithecine betaherpesvirus 5 membrane protein US17 (gene: US17)
Homo sapiens, Enrichr library Virus-Host PPI P-HIPSTer 2020

Set type: human proteins that interact, or are predicted to interact, with a virus or viral protein
Resource: http://phipster.org/

Genes (16):
- STAT1 (signal transducer and activator of transcription 1)
- YWHAE (tyrosine 3-monooxygenase/tryptophan 5-monooxygenase activation protein epsilon)
- ESR1 (estrogen receptor 1)
- YWHAH (tyrosine 3-monooxygenase/tryptophan 5-monooxygenase activation protein eta)
- BRCA1 (BRCA1 DNA repair associated)
- STAT3 (signal transducer and activator of transcription 3)
- YWHAG (tyrosine 3-monooxygenase/tryptophan 5-monooxygenase activation protein gamma)
- SRC (SRC proto-oncogene, non-receptor tyrosine kinase)
- BAG3 (BAG cochaperone 3)
- YWHAB (tyrosine 3-monooxygenase/tryptophan 5-monooxygenase activation protein beta)
- CTNNB1 (catenin beta 1)
- GRB2 (growth factor receptor bound protein 2)
- APP (amyloid beta precursor protein)
- YWHAZ (tyrosine 3-monooxygenase/tryptophan 5-monooxygenase activation protein zeta)
- YWHAQ (tyrosine 3-monooxygenase/tryptophan 5-monooxygenase activation protein theta)
- SFN (stratifin)
